# abnormality of nitrogen compound homeostasis

Organism: Homo sapiens
Source: Harmonizome dataset HPO Gene-Disease Associations
Set type: phenotype
Association: gene-phenotype associations by mapping disease genes to disease phenotypes
Measurement: association by data aggregation

The presence of an abnormal concentration of nitrogen compounds. (Human Phenotype Ontology, HP_0004364)

Genes (57):
MCCC2, FAN1, REN, HNF1B, MUC1, PFKM, BTD, UMOD, CPS1, MMAA, SARS2, ALMS1, SLC7A7, OTC, HADHA, SLC25A15, PPARG, HLCS, NAGS, PCCB, CYC1, MMUT, PCCA, CLDN16, CPT1A,
GLUL, ADAMTS13, TUFM, ARG1, TNFRSF11B, ALDOB, WDR19, PPP1R3A, HADHB, SLC22A5, SERAC1, SLC37A4, INVS, SLC25A20, HMGCL, SLC25A13, OCRL, CA5A, TMEM70, PRPS1, HPRT1, ELP1, UQCRC2, MCCC1, ASS1,
GLUD1, G6PC1, CPT2, ATPAF2, COL4A3, MMAB, ASL

Link: http://compbio.charite.de/hpoweb/showterm?id=HP:0004364
